Organism: Homo sapiens
Source: Harmonizome dataset DisGeNET Gene-Disease Associations
Set type: disease
Association: gene-disease associations curated from genetic association studies
Measurement: genetic association by data aggregation from genome-wide association and other genetic association studies

Genes (223):
ACACA ACAD9 ACADVL ACE ACE2 ACTA1 ACTA2 ACTB ACTC1 ACTN2 ADAM17 ADAM22 AGPAT2 AGT AGTR1 AGTR2 AKT1 ANKRD1 APLN APRT ATAD3A ATM AVP BMS1 BOLA3
BRAF BRCA1 BSCL2 CACNA1C CALCR CAV3 CAVIN1 CBLL2 CCDC47 CCL11 CD59 CHD1L CMA1 COA5 COA6 COL1A2 COL4A1 COPS5 COX15 CRP CRTC1 CRYAB CSRP3 DES DMPK
DSG2 E2F1 EDN1 EDN2 ELAC2 ESRRG FASN FERMT2 FHL1 FHL2 FHOD3 FKTN FLNC FXN FZD1 FZD5 GAA GDF11 GLA GTPBP3 GZMB HCN4 HDAC2 HEY2 HLA-A
HLA-C HRAS HSPB1 HSPD1 HTATIP2 IARS1 IARS2 IDH2 IGF1 IGFBP3 IL18 INS INS-IGF2 INSR ITGB1BP2 JPH2 KARS1 KAT8 KCNQ1 KDM4A KLF10 KMT2A KRAS LAMP2 LGALS3
LMNA LYVE1 LZTR1 MAP2K1 MAP3K11 MEF2C MFAP1 MGAM MMP2 MMP9 MRAS MRPL3 MRPL44 MRPS14 MRPS22 MT-CYB MT-ND1 MTO1 MTOR MUL1 MYBPC1 MYBPC3 MYC MYH14 MYH6
MYH7 MYL12A MYL12B MYL2 MYL3 MYL4 MYL7 MYL9 MYOZ2 MYPN NCAM1 NDUFS1 NDUFV2 NEXN NME1 NOL3 NOS1AP NOS3 NPPA NPPB NPR1 NPTX2 NR4A3 NRAP OBSCN
OPA1 P2RX7 PCSK9 PDLIM5 PIK3C3 PIK3CA PIK3CB PIK3CD PIK3CG PLA2G7 PLN POMC PPARG PPIG PRB1 PRH1 PRH2 PRKAA1 PRKAG2 PRKCH PRKN PRMT1 PTPN11 PVALB QRSL1
RAF1 RASSF1 RCAN1 REN RETN RING1 RIT1 RYR2 SCD SCN10A SCO1 SCO2 SGCD SHOC2 SI SLC31A1 SLC33A1 SLC5A1 SLC9A1 SMARCA4 SMC1A SMYD1 SOS1 STK11 SUCLG1
SURF1 TBCA TCAP TGFB1 TLR4 TMEM70 TNF TNNC1 TNNI3 TNNT2 TP53 TPM1 TPM2 TPM3 TRIM55 TRIM63 TTN TTR TXN VARS2 VCL VWF YY1

Set: Hypertrophic Obstructive Cardiomyopathy
Link: https://www.disgenet.org/browser/0/1/0/C4551472
